# AQP1

Organism: Homo sapiens
Source: miEAA, NPInter mature

microRNAs (2):
- hsa-miR-2110
- hsa-miR-601
